# normal protein localization to cell surface during cellular response to salt stress

Organism: Schizosaccharomyces pombe
Source: PomBase single-locus phenotype annotations

A cell phenotype observed in the vegetative growth phase of the life cycle in which the localization of a protein to the cell surface is normal (i.e. indistinguishable from wild-type) during a cellular response to salt stress.

Genes whose perturbation gives this phenotype (1):
- apm1 (AP-1 complex subunit mu): apm1delta (deletion, microscopy) PMID:39540318

Identifier: FYPO:0008373
Parent terms: is a normal protein localization to cell surface during vegetative growth
